Transcription factor: GRHL2 (grainyhead like transcription factor 2)
Species: Homo sapiens
Database: ChEA3 tissue library, adipose
Content: genes co-expressed with the factor in samples of this tissue

Co-expressed genes (300):
CDC42BPG, FOXA2, SLC17A4, MUC15, MATN4, EPN3, SLC34A2, ESRP1, ESRP2, AC007238.1, SUSD4, WBP11P1, DRC5, ILDR1, WNT7A, EXOC3L4, PRMT8, NUCLEOLINP2, TAF1L, NACA4P, MTND5P10, WASF4P, PRKAR1AP1, TMPRSS13, MTHFD1P1,
VEZF1P1, KCTD9P5, TARDBPP1, RP11-512F24.1, HNRNPA3P15, C1QBPP2, SLC31A1P1, RP11-252I13.1, C9orf152, HNRNPCP10, FOXJ1, FOXN3P1, EEF1A1P27, MYT1, SFTA3, DNAH12, ATP5PBP7, SLC6A14, KB-1205A7.1, BRD7P5, DCAF8L2, RP11-815J4.5, SPATA2P1, RP11-241J12.3, ATP6V1E1P1,
OR7E162P, PGAM1P2, EIF5AP2, HNRNPA1P18, NPM1P43, RP11-775J23.2, SEC14L4, DOCK11P1, RP3-406A7.3, RP11-603K19.1, HNRNPH1P2, RPL12P21, RP11-77P16.1, GBP6, RP11-296A18.5, RP11-356M20.1, CTD-2122P11.1, DHX9P1, AF131215.1, AC104076.2, PSMC1P11, PKLR, RP11-272G22.2, RP3-406A7.1, RP11-329A14.2,
RP1-136J15.5, CCT4P1, RP11-126D17.1, H3P38, RP11-313E4.1, HLA-G, RP11-214N15.5, RP11-567G24.1, RP11-343B5.1, HSPD1P8, RPSAP28, RP11-154D3.1, RPS8P6, RANP6, CTD-2061E19.1, RPL5P29, RP11-204K16.1, RP11-147K6.2, AC114755.4, AC006445.6, RP1-182O16.1, RP11-543B16.2, RP11-215P8.1, RP11-829H16.2, RPSAP25,
RPL31P11, PA2G4P2, RPL21P13, RPL36AP6, RP11-104D3.2, CYCSP33, PON1, AC108039.1, AC068137.13, RPS17P2, BTF3P4, RPS4XP21, RP11-30M20.1, YWHAEP5, TUBAP2, RPSAP11, RP11-229A12.2, RP11-389O22.4, CTB-85P21.1, KRT8P5, BTF3P7, TUBB8P9, PSMD8P1, CTC-398G3.2, AC099535.4,
VPS35P1, RPS19P1, EXOC5P1, RPL10L, RPS4XP19, CTD-2102P23.1, RPSAP23, RPS15AP9, RP11-286H14.4, BTF3L4P3, RPL7L1P12, NPM1P8, RP11-77I22.4, RP11-440K22.1, RP11-452K20.1, RPS8P3, RBMXP1, RPS23P7, RANP5, COX5BP1, RPL17P51, CTC-448F2.3, RP11-379K17.5, AC010492.2, HNRNPA3P2,
RP1-146I3.1, SOCS5P5, ATP5MC2P1, RP11-92C4.4, HSP90B2P, RP11-369G6.2, RPL18P13, CNOT7P1, RPSAP31, COP1P1, RP11-138H8.4, RP4-803A2.1, DDX6P1, RP11-458F8.3, EEF1A1P17, SUMO4, PFN1P10, CTD-2179L22.1, ARL6IP1P1, RPL21P6, RPL34P33, RP11-543E8.2, RPS4XP10, RHBDF1P1, RP11-274J2.1,
BIRC8, TECRP2, SLC25A5P5, RPL4P4, HNRNPKP1, RP3-417G15.1, MYL6P2, RPL7P11, SMARCE1P3, RPS15AP25, PKMP4, RPS3AP22, AC009413.2, RP4-775C13.1, EEF1A1P15, RP1-22N22.1, ENTR1P2, AC125238.2, RP11-265B8.5, SEPTIN7P8, EEF1B2P2, SLC25A5P8, EEF1A1P7, RPS4XP17, TUBB4BP7,
HMGN2P40, SP3P, CCT5P2, RP11-54I5.1, RP11-490K7.1, LA16C-3G11.7, AC079305.5, AC009502.1, VDAC2P2, RP11-641C17.1, RP11-538P18.1, RP11-307I14.2, SBF1P1, TBPL2, GS1-590J6.2, RP11-305L7.5, RPL7AP60, TUBB8P6, RPL12P4, PROS2P, PTBP1P, RP11-166J22.1, RPL7P57, KRT18P43, RPL29P24,
FAM163A, RPL17P20, AC083862.6, ATP5F1BP1, EIF4A1P6, RNF5P1, RP11-730G20.2, UBBP4, RP13-75G22.1, TCEA1P3, HNRNPA1P64, RP11-347C18.1, TUBB1P1, ATP5F1AP7, EIF5AP4, NUS1P4, CTD-2501O3.2, SUCLA2P3, AC017079.3, EEF1A1P10, YWHAQP7, RP6-218J18.2, RPL24P4, RPL10P1, RPL7P5,
EIF5P1, PKMP2, RP11-759L5.2, RP11-676M6.1, TCP1P1, PABPC1P10, API5P2, RPL4P3, AC091654.7, CDC42P5, EEF1A1P29, RPL7AP38, RP11-28P17.3, CYCSP48, CTAGE10P, RP11-347H15.2, HSPD1P1, RP5-854E16.2, RP11-109P14.8, RP11-481K9.4, RPS7P6, SRP72P1, RP11-164H5.1, AFG3L2P1, VTI1BP1,
CTD-2200P10.1, UBBP1, DYNLL1P3, USP12PY, AC092573.2, RPLP0P11, KRT19P1, RP11-429H5.1, MEMO1P3, RP11-388B24.4, SEC14L3, RP3-510O8.3, RAB6C, RP11-697N18.1, PSMA6P1, PFN1P1, RP11-85G20.2, AC016712.2, EEF1GP3, HSP90AB6P, RP11-384B12.2, PIN4P1, YWHABP1, RP11-447H19.1, RP11-804H8.5
